Organism: Homo sapiens
Source: Harmonizome dataset GO Biological Process Annotations 2023
Set type: biological process
Association: gene-biological process associations from curated gene annotations
Measurement: association by literature curation

Genes (25):
- AXL (AXL receptor tyrosine kinase)
- CD209 (CD209 molecule)
- CLEC4G (C-type lectin domain family 4 member G)
- HS3ST6 (heparan sulfate-glucosamine 3-sulfotransferase 6)
- KPNA2 (karyopherin subunit alpha 2)
- KPNA6 (karyopherin subunit alpha 6)
- LAMP3 (lysosome associated membrane protein 3)
- NECTIN2 (nectin cell adhesion molecule 2)
- PPIA (peptidylprolyl isomerase A)
- RFPL1 (ret finger protein like 1)
- RFPL2 (ret finger protein like 2)
- RFPL3 (ret finger protein like 3)
- RFPL4A (ret finger protein like 4A)
- RFPL4AL1 (ret finger protein like 4A like 1)
- TRIM21 (tripartite motif containing 21)
- TRIM22 (tripartite motif containing 22)
- TRIM25 (tripartite motif containing 25)
- TRIM34 (tripartite motif containing 34)
- TRIM38 (tripartite motif containing 38)
- TRIM5 (tripartite motif containing 5)
- TRIM58 (tripartite motif containing 58)
- TRIM6 (tripartite motif containing 6)
- TRIM62 (tripartite motif containing 62)
- TRIM68 (tripartite motif containing 68)
- TYRO3 (TYRO3 protein tyrosine kinase)

Gene set: regulation of viral life cycle
Link: http://amigo.geneontology.org/amigo/term/GO_1903900
